Set: choline transmembrane transporter activity
Species: Homo sapiens
Database: Harmonizome dataset GO Molecular Function Annotations 2023
Description: Catalysis of the transfer of choline from one side of the membrane to the other. Choline (2-hydroxyethyltrimethylammonium) is an amino alcohol that occurs widely in living organisms as a constituent of certain types of phospholipids and in the neurotransmitter acetylcholine. (Gene Ontology, GO_0015220)
Link: http://amigo.geneontology.org/amigo/term/GO:0015220
Set type: molecular function
Association: gene-molecular function associations from curated gene annotations
Measurement: association by literature curation

Genes (7):
- SLC44A3 (solute carrier family 44 member 3)
- SLC44A2 (solute carrier family 44 member 2 (CTL2 blood group))
- SLC5A7 (solute carrier family 5 member 7)
- SLC44A5 (solute carrier family 44 member 5)
- SLC44A4 (solute carrier family 44 member 4)
- SLC44A1 (solute carrier family 44 member 1)
- SLC22A2 (solute carrier family 22 member 2)
